Organism: Homo sapiens
Source: Rat Genome Database disease ontology annotations
Evidence codes: EXP inferred from experiment; IAGP association of genotype and phenotype

Genes annotated directly (76):
- ADNP (activity dependent neuroprotector homeobox): IAGP from ClinVar PMID:25741868
- AMFR (autocrine motility factor receptor): IAGP from ClinVar PMID:21681106
- APC (APC regulator of Wnt signaling pathway): IAGP from ClinVar PMID:21681106
- AR (androgen receptor): IAGP from ClinVar PMID:10458483; IAGP from ClinVar PMID:10571951; IAGP from ClinVar PMID:10690872; 3 more
- ARID1B (AT-rich interaction domain 1B): IAGP from ClinVar PMID:23815551
- AXL (AXL receptor tyrosine kinase): IAGP from ClinVar PMID:32870266
- BMP15 (bone morphogenetic protein 15): IAGP from ClinVar PMID:21681106
- CARMAL (coronary artery disease region linked MFGE8 regulatory lncRNA): IAGP from ClinVar PMID:21681106
- CCDC148 (coiled-coil domain containing 148): IAGP from ClinVar PMID:21681106
- CCSER1 (coiled-coil serine rich protein 1): IAGP from ClinVar PMID:21681106
- CD1E (CD1e molecule): IAGP from ClinVar PMID:21681106
- CDK13 (cyclin dependent kinase 13): IAGP from ClinVar PMID:21681106
- CHD7 (chromodomain helicase DNA binding protein 7): IAGP from ClinVar PMID:16155193; IAGP from ClinVar PMID:28492532; IAGP from ClinVar PMID:32870266
- CNTLN (centlein): IAGP from ClinVar PMID:21681106
- CPB2 (carboxypeptidase B2): EXP from CTD PMID:16167916
- CPEB1 (cytoplasmic polyadenylation element binding protein 1): IAGP from ClinVar PMID:21681106
- CYP17A1 (cytochrome P450 family 17 subfamily A member 1): EXP from CTD PMID:18645707
- CYP19A1 (cytochrome P450 family 19 subfamily A member 1): EXP from CTD PMID:8265607
- DCC (DCC netrin 1 receptor): IAGP from ClinVar PMID:32870266
- DHX37 (DEAH-box helicase 37): IAGP from ClinVar PMID:25741868
- DLC1 (DLC1 Rho GTPase activating protein): IAGP from ClinVar PMID:21681106
- DMRT2 (doublesex and mab-3 related transcription factor 2): IAGP from ClinVar PMID:25741868
- DMXL2 (Dmx like 2): IAGP from ClinVar PMID:25741868; IAGP from ClinVar PMID:28492532
- DUSP22 (dual specificity phosphatase 22): IAGP from ClinVar PMID:21681106
- ERI1 (exoribonuclease 1): IAGP from ClinVar PMID:21681106
- FEZF1 (FEZ family zinc finger 1): IAGP from ClinVar PMID:32870266
- FGFR1 (fibroblast growth factor receptor 1): IAGP from ClinVar PMID:32870266
- FHIT (fragile histidine triad diadenosine triphosphatase): IAGP from ClinVar PMID:21681106
- FSHB (follicle stimulating hormone subunit beta): EXP from CTD PMID:8220432; IAGP PMID:8220432
- FSHR (follicle stimulating hormone receptor): IAGP from ClinVar PMID:25741868
- GNAS (GNAS complex locus): IAGP from ClinVar PMID:11784876
- GNRH1 (gonadotropin releasing hormone 1): IAGP from ClinVar PMID:28492532
- GNRHR (gonadotropin releasing hormone receptor): IAGP from ClinVar PMID:10523035; IAGP from ClinVar PMID:12568864; IAGP from ClinVar PMID:25741868
- GPR37L1 (G protein-coupled receptor 37 like 1): IAGP from ClinVar PMID:21681106
- HOXA11 (homeobox A11): IAGP from ClinVar PMID:35253374
- KDM5B (lysine demethylase 5B): IAGP from ClinVar
- KL (klotho): IAGP from ClinVar PMID:25741868; IAGP from ClinVar PMID:32870266
- KLB (klotho beta): IAGP from ClinVar PMID:32870266
- LHX3 (LIM homeobox 3): IAGP from ClinVar PMID:32870266
- LINC00879 (long independently transcribed non-coding RNA 879): IAGP from ClinVar PMID:21681106
- LINC01470 (long independently transcribed non-coding RNA 1470): IAGP from ClinVar PMID:21681106
- LINC01524 (long independently transcribed non-coding RNA 1524): IAGP from ClinVar PMID:21681106
- LINC02629 (long independently transcribed non-coding RNA 2629): IAGP from ClinVar PMID:21681106
- LINC02714 (long independently transcribed non-coding RNA 2714): IAGP from ClinVar PMID:21681106
- LINC03077 (long independently transcribed non-coding RNA 3077): IAGP from ClinVar PMID:21681106
- LOC130057870: IAGP from ClinVar PMID:21681106
- MAGEA3-DT (MAGEA3 divergent transcript): IAGP from ClinVar PMID:21681106
- MAP3K1 (mitogen-activated protein kinase kinase kinase 1): IAGP from ClinVar
- MC4R (melanocortin 4 receptor): IAGP from ClinVar PMID:10199800; IAGP from ClinVar PMID:12499395
- MCM8 (minichromosome maintenance 8 homologous recombination repair factor): IAGP from ClinVar PMID:25741868
- MEIS1 (Meis homeobox 1): IAGP from ClinVar PMID:25741868
- MIR4500HG (MIR4500 host gene): IAGP from ClinVar PMID:21681106
- MTHFR (methylenetetrahydrofolate reductase): IAGP from ClinVar
- NCAM2 (neural cell adhesion molecule 2): IAGP from ClinVar PMID:21681106
- NCKAP5 (NCK associated protein 5): IAGP from ClinVar PMID:21681106
- NR5A1 (nuclear receptor subfamily 5 group A member 1): IAGP from ClinVar PMID:17656604; IAGP from ClinVar PMID:25741868
- PCSK5 (proprotein convertase subtilisin/kexin type 5): IAGP from ClinVar PMID:21681106
- PKLR (pyruvate kinase L/R): IAGP from ClinVar PMID:11960989
- POLR3B (RNA polymerase III subunit B): IAGP from ClinVar PMID:25339210
- POR (cytochrome p450 oxidoreductase): EXP from CTD PMID:14758361
- PRKAA1 (protein kinase AMP-activated catalytic subunit alpha 1): IAGP from ClinVar PMID:21681106
- PRL (prolactin): EXP from CTD PMID:6777091
- PROK2 (prokineticin 2): IAGP from ClinVar PMID:32870266
- RAB3GAP1 (RAB3 GTPase activating protein catalytic subunit 1): IAGP from ClinVar PMID:25741868; IAGP from ClinVar PMID:32870266
- RAB3GAP2 (RAB3 GTPase activating non-catalytic protein subunit 2): IAGP from ClinVar PMID:28492532
- RREB1 (ras responsive element binding protein 1): IAGP from ClinVar PMID:21681106
- SEMA3E (semaphorin 3E): IAGP from ClinVar PMID:28492532
- SLC5A5 (solute carrier family 5 member 5): IAGP from ClinVar PMID:21681106
- SPRY4 (sprouty RTK signaling antagonist 4): IAGP from ClinVar PMID:32870266
- SRD5A2 (steroid 5 alpha-reductase 2): IAGP from ClinVar PMID:10718838; IAGP from ClinVar PMID:10999800; IAGP from ClinVar PMID:25741868
- TACR3 (tachykinin receptor 3): IAGP from ClinVar PMID:32870266
- TARS2 (threonyl-tRNA synthetase 2, mitochondrial): IAGP from ClinVar; IAGP from ClinVar PMID:25741868
- TWNK (twinkle mtDNA helicase): IAGP from ClinVar PMID:25741868
- VLDLR (very low density lipoprotein receptor): IAGP from ClinVar PMID:21681106
- WDR11 (WD repeat domain 11): IAGP from ClinVar PMID:32870266
- XPO1 (exportin 1): IAGP from ClinVar PMID:21681106

Further genes annotated to more specific terms (1):
WNT7A

Disease: amenorrhea
A female reproductive system disease that is characterized by the absence of menstruation.
Identifier: DOID:13938
Synonyms: absence of menstruation; amenia; postpartum amenorrhea; postpartum amenorrheas; primary amenorrhea
Parent terms: is a female reproductive system disease; is a Menstruation Disturbances
Child terms with annotated genes: Schinzel type phocomelia (1)
